Organism: Mus musculus
Source: miEAA, KEGG mature

microRNAs (222):
mmu-let-7a-5p mmu-let-7b-5p mmu-let-7c-5p mmu-let-7d-5p mmu-let-7e-5p mmu-let-7f-5p mmu-let-7g-5p mmu-let-7i-5p mmu-miR-101a-3p mmu-miR-103-3p mmu-miR-105 mmu-miR-106a-5p mmu-miR-106b-5p mmu-miR-10a-5p mmu-miR-10b-5p mmu-miR-1187 mmu-miR-1195 mmu-miR-1197-3p mmu-miR-1198-5p mmu-miR-1199-5p mmu-miR-122-5p mmu-miR-1224-5p mmu-miR-124-3p mmu-miR-125a-5p mmu-miR-125b-5p
mmu-miR-126a-3p mmu-miR-129-1-3p mmu-miR-129-2-3p mmu-miR-129-5p mmu-miR-1306-5p mmu-miR-134-5p mmu-miR-136-5p mmu-miR-138-5p mmu-miR-141-3p mmu-miR-142a-3p mmu-miR-143-3p mmu-miR-144-3p mmu-miR-146a-3p mmu-miR-146a-5p mmu-miR-146b-5p mmu-miR-149-5p mmu-miR-150-5p mmu-miR-155-5p mmu-miR-15a-5p mmu-miR-16-5p mmu-miR-17-5p mmu-miR-181a-5p mmu-miR-181b-5p mmu-miR-181c-5p mmu-miR-181d-5p
mmu-miR-182-5p mmu-miR-188-3p mmu-miR-1896 mmu-miR-1943-5p mmu-miR-1953 mmu-miR-1955-3p mmu-miR-1961 mmu-miR-1971 mmu-miR-1981-5p mmu-miR-199a-3p mmu-miR-19a-3p mmu-miR-19b-3p mmu-miR-1b-5p mmu-miR-200b-3p mmu-miR-200c-3p mmu-miR-202-3p mmu-miR-203-3p mmu-miR-208a-5p mmu-miR-20a-5p mmu-miR-20b-5p mmu-miR-214-3p mmu-miR-216a-5p mmu-miR-216b-5p mmu-miR-21a-5p mmu-miR-223-3p
mmu-miR-23a-3p mmu-miR-24-3p mmu-miR-26a-5p mmu-miR-27a-3p mmu-miR-291a-3p mmu-miR-291b-3p mmu-miR-294-3p mmu-miR-295-3p mmu-miR-296-3p mmu-miR-297a-5p mmu-miR-297b-3p mmu-miR-297b-5p mmu-miR-297c-5p mmu-miR-298-5p mmu-miR-29a-3p mmu-miR-29b-1-5p mmu-miR-29b-3p mmu-miR-29c-3p mmu-miR-301b-3p mmu-miR-302a-3p mmu-miR-302b-3p mmu-miR-302d-3p mmu-miR-3057-3p mmu-miR-3064-5p mmu-miR-3065-5p
mmu-miR-3068-5p mmu-miR-3075-5p mmu-miR-3077-3p mmu-miR-3079-5p mmu-miR-3082-3p mmu-miR-3082-5p mmu-miR-3085-3p mmu-miR-3087-3p mmu-miR-3089-5p mmu-miR-3095-5p mmu-miR-3097-3p mmu-miR-3097-5p mmu-miR-30e-5p mmu-miR-31-5p mmu-miR-3100-5p mmu-miR-3102-3p mmu-miR-3104-5p mmu-miR-3106-5p mmu-miR-3110-5p mmu-miR-324-3p mmu-miR-326-3p mmu-miR-329-3p mmu-miR-330-5p mmu-miR-338-5p mmu-miR-339-5p
mmu-miR-340-5p mmu-miR-342-3p mmu-miR-342-5p mmu-miR-344f-3p mmu-miR-3471 mmu-miR-3473d mmu-miR-3475-3p mmu-miR-34b-5p mmu-miR-350-3p mmu-miR-351-5p mmu-miR-3572-3p mmu-miR-362-3p mmu-miR-362-5p mmu-miR-367-3p mmu-miR-377-3p mmu-miR-378a-3p mmu-miR-381-3p mmu-miR-410-5p mmu-miR-425-5p mmu-miR-433-3p mmu-miR-434-3p mmu-miR-450b-3p mmu-miR-450b-5p mmu-miR-451a mmu-miR-465a-5p
mmu-miR-465b-5p mmu-miR-465c-5p mmu-miR-466a-3p mmu-miR-466a-5p mmu-miR-466b-3p mmu-miR-466c-3p mmu-miR-466d-3p mmu-miR-466d-5p mmu-miR-466e-3p mmu-miR-466e-5p mmu-miR-466f mmu-miR-466f-3p mmu-miR-466f-5p mmu-miR-466g mmu-miR-466h-3p mmu-miR-466h-5p mmu-miR-466i-3p mmu-miR-466i-5p mmu-miR-466j mmu-miR-466k mmu-miR-466l-3p mmu-miR-466l-5p mmu-miR-466m-3p mmu-miR-466m-5p mmu-miR-466n-3p
mmu-miR-466n-5p mmu-miR-466o-3p mmu-miR-466p-3p mmu-miR-466p-5p mmu-miR-466q mmu-miR-467f mmu-miR-467g mmu-miR-489-3p mmu-miR-509-5p mmu-miR-5101 mmu-miR-511-3p mmu-miR-5114 mmu-miR-5119 mmu-miR-5125 mmu-miR-5127 mmu-miR-5133 mmu-miR-5134-5p mmu-miR-5135 mmu-miR-539-3p mmu-miR-541-5p mmu-miR-544-5p mmu-miR-546 mmu-miR-5627-5p mmu-miR-665-3p mmu-miR-669b-5p
mmu-miR-669c-3p mmu-miR-669f-3p mmu-miR-669m-3p mmu-miR-669m-5p mmu-miR-674-5p mmu-miR-695 mmu-miR-697 mmu-miR-7017-5p mmu-miR-706 mmu-miR-709 mmu-miR-717 mmu-miR-758-3p mmu-miR-7b-5p mmu-miR-871-5p mmu-miR-873a-5p mmu-miR-875-5p mmu-miR-876-5p mmu-miR-877-5p mmu-miR-878-5p mmu-miR-9-5p mmu-miR-92a-3p mmu-miR-98-5p

microRNA set: Toll-like receptor signaling pathway
